Organism: Gallus gallus
Source: Gene Ontology annotations
Aspect: molecular function
Evidence codes: IBA biological aspect of ancestor; ISA sequence alignment

Genes annotated directly (4):
- A0A8V0ZRX3: enables, IBA
- BMPR2 (bone morphogenetic protein receptor type 2): enables, IBA
- TGFBR2: enables, IBA; ISA PMID:8167376
- TGFBR2L: enables, IBA

Further genes annotated to more specific terms (4):
- ACVRL1 (activin A receptor like type 1)
- BMPR1A (bone morphogenetic protein receptor type 1A)
- ATVR1 (serine/threonine-protein kinase receptor)
- BMPR1B (bone morphogenetic protein receptor type 1B)

GO term: transforming growth factor beta receptor activity
Combining with a transforming growth factor beta (TGFbeta) and transmitting the signal from one side of the membrane to the other to initiate a change in cell activity by catalysis of the reaction: ATP protein serine = ADP + protein serine phosphate, and ATP + protein threonine = ADP + protein threonine phosphate.
Identifier: GO:0005024
Synonyms: TGF-beta receptor activity; TGFbeta receptor activity; TGFbeta-activated receptor activity; TGFbetaR; transforming growth factor beta-activated receptor activity
Parent terms: is a transmembrane receptor protein serine/threonine kinase activity
Child terms with annotated genes: transforming growth factor beta receptor activity, type I (4); transforming growth factor beta receptor activity, type II (3)
